Organism: Mus musculus
Source: Gene Ontology annotations
Aspect: biological process
Evidence codes: IEA electronic annotation; IMP mutant phenotype; ISO sequence orthology

Genes annotated directly (1):
- Twist1 (twist basic helix-loop-helix transcription factor 1): involved in, IMP PMID:20804746; IEA; ISO

GO term: cell proliferation involved in heart valve development
Any cell proliferation that is involved in heart valve development.
Identifier: GO:2000793
Synonyms: cell proliferation of cardiac valve development; cell proliferation of heart valve development
Parent terms: is a cell population proliferation; part of heart valve development
